# endodermal cell differentiation

Organism: Rattus norvegicus
Source: Gene Ontology annotations
Aspect: biological process
Evidence codes: IEA electronic annotation; ISO sequence orthology; ISS sequence or structural similarity

The process in which a relatively unspecialized cell acquires the specialized features of an endoderm cell, a cell of the inner of the three germ layers of the embryo.

Genes annotated directly (3):
- Gata6 (GATA binding protein 6): acts upstream of or within, ISO
- Hmga2 (high mobility group AT-hook 2): involved in, ISS; IEA; ISO
- Hsbp1 (heat shock factor binding protein 1): acts upstream of or within, ISO

Genes annotated directly: involved in, IEA; ISO (17):
- Col4a2 (collagen type IV alpha 2 chain)
- Col6a1 (collagen type VI alpha 1 chain)
- Col7a1 (collagen type VII alpha 1 chain)
- Col8a1 (collagen type VIII alpha 1 chain)
- Inhba (inhibin subunit beta A)
- Itga4 (integrin subunit alpha 4)
- Itga5 (integrin subunit alpha 5)
- Itgav (integrin subunit alpha V)
- Itgb2 (integrin subunit beta 2)
- Itgb5 (integrin subunit beta 5)
- Lama3 (laminin subunit alpha 3)
- Mixl1 (Mix paired-like homeobox 1)
- Mmp14 (matrix metallopeptidase 14)
- Mmp15 (matrix metallopeptidase 15)
- Mmp2 (matrix metallopeptidase 2)
- Nodal (nodal growth differentiation factor)
- Setd2 (SET domain containing 2, histone lysine methyltransferase)

Genes annotated directly: involved in, ISO (10):
Brd3 Lamb1 Itga7 Col11a1 Col12a1 Lamb3 Mmp9 Mmp8 Fn1 Vtn

Further genes annotated to more specific terms (12):
Nanog, Pou5f1, Hnf1b, Sox2, Paf1, Leo1, Eomes, Sox17, Cdc73, Rtf1, Ctr9, Ctnnb1

Identifier: GO:0035987
Synonyms: endoderm cell differentiation
Parent terms: is a cell differentiation; part of endoderm formation
Child terms with annotated genes: endodermal cell fate commitment (13)
